# glycerophosphoinositol glycerophosphodiesterase activity

Organism: Mus musculus
Source: Gene Ontology annotations
Aspect: molecular function
Evidence codes: IDA direct assay; IEA electronic annotation; IMP mutant phenotype; ISO sequence orthology; ISS sequence or structural similarity

Catalysis of the reaction: 1-(sn-glycero-3-phospho)-1D-myo-inositol + H2O = sn-glycerol 3-phosphate + myo-inositol + H+.

Genes annotated directly (1):
- Gde1 (glycerophosphodiester phosphodiesterase 1): enables, IMP PMID:18227059; IDA PMID:25596343; IEA; ISS; 1 more

Identifier: GO:0047395
Parent terms: is a phosphoric diester hydrolase activity
